Gene set: GOMF_TELETHONIN_BINDING
Species: Homo sapiens
Database: MSigDB 2026.2.Hs, GO molecular function
Description: telethonin binding
Exact source: GO:0031433

Members (5):
BMP10, CSRP3, KCNE1, MYOZ2, TTN
